Organism: Homo sapiens
Source: Enrichr library PFOCR Pathways 2023
Set type: genes read from a pathway figure of a published paper
Resource: https://pfocr.wikipathways.org/

Genes (15):
CAV1, CAVIN1, CCN1, CCN2, LATS1, LATS2, MOB1A, MOB1B, MST1, SAV1, TAFAZZIN, TEAD1, TEAD2, TEAD3, TEAD4

Set: PMC6345631 GA1
Study: PMC6345631
